Disease: primary ovarian insufficiency 14
Species: Xenopus tropicalis
Database: Alliance of Genome Resources disease annotations
Description: A primary ovarian insufficiency that has material basis in homozygous mutation in the GDF9 gene on chromosome 5q31.
Identifier: DOID:0080871
Synonyms: POF14; premature ovarian failure 14
Parent terms: is a autosomal recessive disease; is a primary ovarian insufficiency
Evidence codes: IEA electronic annotation

Associated genes (1):
- gdf9 (growth differentiation factor 9): implicated via orthology, IEA based on GDF9 (Hsa)
